Organism: Homo sapiens
Source: Harmonizome dataset GeneRIF Biological Term Annotations
Set type: biological term
Association: gene-biological term associations from literature-supported statements describing functions of genes
Measurement: association by literature curation

Genes (14):
- PARP1 (poly(ADP-ribose) polymerase 1)
- BCL2 (BCL2 apoptosis regulator)
- MMP2 (matrix metallopeptidase 2)
- UGT1A9 (UDP glucuronosyltransferase family 1 member A9)
- PPARG (peroxisome proliferator activated receptor gamma)
- BAX (BCL2 associated X, apoptosis regulator)
- ESR1 (estrogen receptor 1)
- ESR2 (estrogen receptor 2)
- UGT1A1 (UDP glucuronosyltransferase family 1 member A1)
- BRCA2 (BRCA2 DNA repair associated)
- CASP9 (caspase 9)
- CASP3 (caspase 3)
- AR (androgen receptor)
- BRCA1 (BRCA1 DNA repair associated)

Gene set: daidzein
A member of the class of 7-hydroxyisoflavones that is 7-hydroxyisoflavone substituted by an additional hydroxy group at position 4'. (Chemical Entities of Biological Interest Ontology, CHEBI_28197)
